hearing loss, autosomal recessive 122
Homo sapiens, GenCC gene-disease validity submissions

Identifier: MONDO:0958228

Shown not to apply (1):
- TMTC2 (transmembrane O-mannosyltransferase targeting cadherins 2): disputed evidence (autosomal recessive, PanelApp Australia) PMID:27311106 PMID:29671961
